Gene set: TG(24:1(15Z)/15:0/20:3n6)
Species: Homo sapiens
Database: Harmonizome dataset HMDB Metabolites of Enzymes
Link: http://www.hmdb.ca/metabolites/HMDB51937
Set type: metabolite
Association: protein-metabolite associations by manual literature curation
Measurement: association by literature curation

Genes (34):
APOA1, APOA4, APOA5, APOB, APOC3, APOE, CD36, CEL, CES1, CETP, CPT1A, CPT1B, CPT2, DGAT1, DGAT2, LIPA, LIPC, LIPE, LIPF, LIPG, LPL, MGLL, MOGAT1, MOGAT2, MOGAT3,
MTTP, P4HB, PLB1, PNLIP, PNLIPRP1, PNLIPRP2, PNPLA3, PNPLA4, SLC27A1
